Relations of Homo sapiens EFTUD2 in MSigDB transcription factor motif sets, through Pathway Commons

EFTUD2 has its expression controlled by ELK1; MIF; MYC; PAX6; RFX1.